# RNA-templated transcription

Organism: Sus scrofa
Source: Gene Ontology annotations
Aspect: biological process
Evidence codes: IEA electronic annotation

The synthesis of an RNA transcript from an RNA template.

Genes annotated directly (3):
- POLR2B (RNA polymerase II subunit B): involved in, IEA
- TERT (telomerase reverse transcriptase): involved in, IEA
- POLR2A (RNA polymerase II subunit A): involved in, IEA

Identifier: GO:0001172
Synonyms: transcription, RNA-dependent; transcription, RNA-templated
Parent terms: is a RNA biosynthetic process; part of gene expression
Child terms with annotated genes: siRNA transcription (1)
